Organism: Xenopus laevis
Source: Gene Ontology annotations
Aspect: biological process
Evidence codes: IEA electronic annotation

Genes annotated directly (1):
- cand1.L (cullin-associated and neddylation-dissociated 1 L homeolog): acts upstream of or within, IEA

GO term: SCF complex assembly
The aggregation, arrangement and bonding together of a set of components to form the SKP1-Cullin/Cdc53-F-box protein ubiquitin ligase (SCF) complex.
Identifier: GO:0010265
Parent terms: is a protein-containing complex assembly
